# acylceramide biosynthesis and processing

Organism: Homo sapiens
Source: Biocyc, Enrichment Map gene sets

Genes (7):
- ALOX12B (arachidonate 12-lipoxygenase, 12R type)
- ALOXE3 (arachidonate epidermal lipoxygenase 3)
- CERS3 (ceramide synthase 3)
- CYP4F22 (cytochrome P450 family 4 subfamily F member 22)
- PNPLA1 (patatin like domain 1, omega-hydroxyceramide transacylase)
- SLC27A4 (solute carrier family 27 member 4)
- TGM1 (transglutaminase 1)

Identifier: PWY-8042
